Organism: Homo sapiens
Source: miEAA, GO Annotations indirect mature

microRNAs (79):
hsa-miR-4499, hsa-miR-532-5p, hsa-miR-4695-5p, hsa-miR-519b-3p, hsa-miR-129-2-3p, hsa-miR-5700, hsa-miR-17-5p, hsa-miR-501-5p, hsa-miR-129-1-3p, hsa-miR-3666, hsa-miR-526b-5p, hsa-miR-922, hsa-miR-3121-5p, hsa-miR-7156-3p, hsa-miR-20a-5p, hsa-miR-26b-5p, hsa-miR-651-5p, hsa-miR-93-5p, hsa-miR-27a-3p, hsa-miR-519d-3p, hsa-miR-769-5p, hsa-miR-365a-3p, hsa-miR-5190, hsa-miR-6770-5p, hsa-miR-6514-3p,
hsa-miR-6516-3p, hsa-miR-4633-5p, hsa-let-7b-5p, hsa-miR-4295, hsa-miR-301a-3p, hsa-miR-1261, hsa-miR-186-5p, hsa-miR-452-3p, hsa-miR-5094, hsa-miR-130b-3p, hsa-miR-183-5p, hsa-miR-590-3p, hsa-miR-761, hsa-miR-519c-3p, hsa-miR-99a-3p, hsa-miR-6720-5p, hsa-miR-5047, hsa-miR-6796-3p, hsa-miR-4291, hsa-miR-20b-5p, hsa-miR-526b-3p, hsa-miR-4266, hsa-miR-3133, hsa-miR-4764-5p, hsa-miR-500a-5p,
hsa-miR-5583-3p, hsa-miR-580-3p, hsa-miR-6516-5p, hsa-miR-128-3p, hsa-miR-1301-3p, hsa-miR-454-3p, hsa-miR-151a-3p, hsa-miR-4463, hsa-miR-130a-3p, hsa-miR-1243, hsa-miR-301b-3p, hsa-miR-365b-3p, hsa-miR-4779, hsa-miR-106b-5p, hsa-miR-3619-5p, hsa-miR-6811-3p, hsa-miR-4276, hsa-miR-6512-3p, hsa-miR-106a-5p, hsa-miR-6510-5p, hsa-miR-519a-3p, hsa-miR-1253, hsa-miR-4641, hsa-miR-1206, hsa-miR-3617-3p,
hsa-miR-106a-3p, hsa-miR-99b-3p, hsa-miR-214-3p, hsa-miR-6757-5p

microRNA set: MHC class Ib protein binding, via antigen binding groove (GO:0023030)
